Angiomyoma
Homo sapiens, Harmonizome dataset DISEASES Text-mining Gene-Disease Association Evidence Scores 2025

Set type: disease
Association: gene-disease associations from automated text-mining of biomedical literature
Measurement: association by text-mining

Genes (22):
CALD1, CD34, PECAM1, SLC50A1, KIT, ANO1, FAR1, ENO2, PGR, CD99L2, MB, MYH14, DCD, CD99, MME, ESR1, CTXN3, HMGA2, MYOG, NUTM2B, MYOD1, CD68
